SOX12 (SRY-box transcription factor 12)
Homo sapiens, ChEA3 tissue library, cervix

Content: genes co-expressed with the factor in samples of this tissue

Co-expressed genes (300):
INO80E CCNO ATN1 PLPPR2 MLF2 FAM171A2 TAB1 CTU1 NR2F6 ZIC2 PRR7 SNRNP70 AKT1S1 CCER2 DRD4 PEMT NRGN BORCS6 PCGF2 GRINA CSNK1G2 FBXL16 MBOAT7 TMUB1 ENTREP3
DDX54 MIF ITPKA FOXO6 REPIN1 ANO8 WBP2 EMC6 B4GALT2 CYB5R3 SDF4 MEF2B RP11-5A19.5 LMAN2 ZNF580 CCDC102A AC112497.1 ATP6V0C UBTF VKORC1 ZNF579 FAM234A ADAMTSL5 CDR2L CCDC137
TEAD4 EFNA2 ALG3 ANKRD13B C19orf73 TMEM160 UCN NICOL1 CTXN1 RP11-80H5.5 SETD1A CLPTM1 IQSEC2 ASPHD1 TLE5 STX10 RAB11B MAP2K7 GJD3 CLDND2 SAC3D1 AMH LRRC26 SOX18 HSD17B1P1
BSG MRPL4 POMGNT2 RNF44 PELP1 ORAI1 ZNF628 TESK1 RTL8A PTOV1 THAP8 PYCR1 CBX8 MRPS34 ZNRF2P1 CNOT3 MRPL41 TSR3 ROGDI AC006011.4 MPV17L2 PDXP BBLN SELENOO TUFM
INO80B CALY RTN2 SDF2L1 CCDC107 MMP15 TCF3 RTN4R HOXC6 METTL26 PRRT1 PTMS CBX2 ZNF768 UBE2O TLX3 ADM5 PWWP2B C6orf136 PEX14 SLC25A22 PTBP1 QRICH1 FKBP8 CDC34
TAF6 AGAP3 TRIR U2AF2 YIPF2 DNAAF5 PPP5C ZNF524 MCAT EMD ZNF653 UBE2M LHPP OTX1 PIK3R2 GADD45GIP1 LRFN1 GDI1 LDB1 ZNF777 CCDC124 ZNF296 REEP6 SIGMAR1 ASIC3
SH2B2 SIX2 G6PD MRPL12 MNX1 IDH3G ZNF837 NR1H2 HOXC9 MPG RBPMS2 CRTC2 FZD2 RAB11FIP3 SLC25A6 ABCD1 ENDOG EXOSC4 NPRL3 MIR1199 PDF USF2 NKX2-1 CXXC1 MAP3K10
NME4 MADCAM1 SCAND1 DEAF1 KCNQ4 ISL2 ZNF384 SMIM45 CAMK2N2 FGFRL1 PPIB LAGE3 FAM174C RTL8C NPR1 ALKBH7 IMPDH1 SAMD10 PRKCSH HOXC13 CBX4 CHKB-CPT1B TMEM259 FBRSL1 RP11-977G19.10
WHRN BARX1 AGPAT1 PIERCE1 MBD6 CDKN2A TRAF7 PTPN23 DAZAP1 RNF220 INAFM1 CDC37 TMCC2 RAB5C ZNF865 ARL8A BCL9 SLC25A39 ZGLP1 AC068134.10 DLX4 MRPL34 SAP25 OAF RTN4RL2
LTBR RP13-128O4.3 CCDC116 RHBDD2 MEN1 CCDC51 MRPL23 RNF126 PPAN-P2RY11 INPP5J AMHR2 KRTAP5-1 PDK2 HEY2 STRA13 UNC119 RAB3IL1 SAMD1 ETV2 DDA1 FURIN RP11-342M3.2 RAB40C B4GALT3 NDUFB10
POLDIP3 SCAF1 SRRT SGCA STK32C FSCN1 ATP5MF-PTCD1 MRPL38 GTPBP6 PNKD ISOC2 DLX3 TRABD CHCHD10 TRAP1 RANBP3 RPL8 PAFAH1B3 GAMT TCAP SLC7A5 THAP4 TMEM147 JOSD2 SSBP4
IGSF8 SF3A2 CMTM1 SCYL1 MON1A C1QTNF12 ZNF358 LGALS3BP RPL36 PFN1 CDC42EP1 CARM1 FKBP2 KREMEN2 NFKBIL1 GET3 MRPL28 LY6E GSK3A AC145212.2 TTLL12 GPX4 NSMF YIF1B FOXL2
